ZNF154 (zinc finger protein 154)
Homo sapiens, ChEA3, GTEx co-expression library

Content: the 300 genes whose expression follows the factor's most closely across GTEx samples

Co-expressed genes (300):
ZNF585B, ZNF671, ZNF551, ZNF780B, RIC3, ZNF418, ATN1, ZNF211, ZNF605, DTX3, ZNF542P, ZSCAN18, BBS1, DGKG, KCNC3, ZNF419, NBEA, MRPS25, CACNB2, LINC00665, ZNF540, ZNF549, PNISR, DOCK3, MTERF2,
ZNF248, FAXC, GPRASP1, TRMT9B, ARMCX2, ZNF37BP, TLE5, GAL3ST3, ZNF76, COX20, ZNF580, RMST, RTL5, GNAS, RNF150, ZNF594, NAA40, MPPED2, VPS45, ZBTB4, ZNF781, ZIK1, WDR6, FNBP1, USP20,
SLC2A11, SUPT7L, KLHL22, EPM2AIP1, SLC25A27, ZNF37A, INPP5J, RCBTB1, DANT2, MATCAP1, EPHA7, ZC3H7B, ZNF302, ZNF135, ZNF547, FRMPD3, SEMA3A, ZNF606, ZNF528, ZNF285, ZMYND11, NCAM1-AS1, IVD, TDRP, DDX5,
TSPYL3, ZNF582-DT, LINC01586, MTCH1, FOCAD, CPLANE1, ICA1L, LINC01266, MBD5, ZNF626, PHC1, RING1, ZNF382, EBF4, TMEM129, ATP6V0E2-AS1, KLHL23, WDR17, MARCHF9, EXOC7, ZNF23, CELF6, ZSCAN30, ZSCAN26, KIAA0753,
SYT14, ZNF226, CABIN1, GOLGA8A, SH2B1, SMURF1, POGZ, TMEM245, DDX17, HERC2, TSHR, SMAD9, WSCD2, FOXF2, FGD4, CRELD1, OSGEP, DRC4, ARMCX4, KIAA1614, AJM1, ZNF776, CHIC1, GBA2, HECTD4,
ZNF75A, PCDHAC2, TNRC6A, ZNF304, TG, HSDL1, ZNF493, DGKI, LINC01508, ZNF112, ADGRL1, SALL2, RARB, LUC7L, ZNF793, SNRPN, BCL9, ZNF585A, ZNF835, LINC00923, ZNF804B, ZNF334, ZNF208, NEURL4, SYNM,
RAB36, NKX2-1, MAN1C1, PAX8, PLEKHH1, LCN12, ZNF132, CCDC9B, ZNF337, SLC26A7, LSM11, TSPAN18, PGBD1, L3MBTL1, ZNF182, ZNF875, NKX2-1-AS1, MECP2, SYNE1, ZNF862, IGSF9B, RBFOX2, ZDHHC3, GOLGA8B, SHANK2,
HIRA, RHPN1, VN1R1, INPP4A, IRGQ, NRXN3, KLHL14, CD2BP2, GRM6, EML6, ZNF582, CXXC4, PRTG, ZSCAN1, PDE8B, ZNF667-AS1, TUBGCP6, CBX7, SLC5A8, AGK, HLF, RAI1, TMEM8B, MAGEF1, ZNF404,
CADPS2, DPP6, NAT14, TP53BP1, GNPDA2, ZSWIM5, PRUNE2, CIRBP, ZNF175, ZNF814, CTBP1, IYD, PYGB, CBX6, FANCE, ZNF667, DRC11, KCNH2, CADM1, RAB11B, TTC28-AS1, ZNF772, LONRF2, TPCN1, FAM219B,
RGL3, PYGO2, EPOR, SLC25A43, ENTREP1, USP51, IFT140, CNTN6, TCEAL2, FOXE1, CROCCP3, CACNA1H, CAPS2, MTERF4, MSI2, TRIM52, ANKS1A, ARMC9, TTC3, SLITRK3, PURB, LMO3, PRRC2B, LINC01571, KCND3,
URGCP, ZBTB46, MYO1E, MZF1, EIF4A2, SMARCC2, CRYGN, DGKE, RAB9B, FAM184A, GRK1, REEP4, SLC26A4, NR2C1, PPP1R21, ZC3H12B, GRIPAP1, TMEM229B, SERPINB8, LINC01535, DNM1L, GNB5, COL23A1, SNRNP70, TMEM161B-DT,
ZNF251, NEXMIF, ZNF827, RPAP2, HERC1, CKS1B, CHRM3, LIPG, MSANTD4, COL4A6, C2CD5, RTEL1, TIA1, FIZ1, TESK2, ZNF235, MGAT4C, RALGPS1, LINC01278, EID2B, GATAD2A, BRICD5, MROH1, ZNF737, BRD3OS
